GO term: regulation of glucagon secretion
Species: Macaca mulatta
Database: Gene Ontology annotations
Description: Any process that modulates the frequency, rate or extent of the regulated release of glucagon.
Identifier: GO:0070092
Parent terms: is a regulation of peptide hormone secretion
Regulates: regulates glucagon secretion
Child terms with annotated genes: negative regulation of glucagon secretion (2); positive regulation of glucagon secretion (1)
Aspect: biological process
Evidence codes: IEA electronic annotation; ISS sequence or structural similarity

Genes annotated directly (2):
- PASK (PAS domain containing serine/threonine kinase): involved in, IEA
- IL6 (interleukin 6): involved in, IEA; ISS

Further genes annotated to more specific terms (3):
LEP, FFAR4, SRRM3
